Organism: Drosophila melanogaster
Source: Gene Ontology annotations
Aspect: biological process
Evidence codes: IBA biological aspect of ancestor

Genes annotated directly (1):
- inaE (inactivation no afterpotential E): involved in, IBA

GO term: arachidonate metabolic process
The chemical reactions and pathways involving arachidonic acid, a straight chain fatty acid with 20 carbon atoms and four double bonds per molecule. Arachidonic acid is the all-Z-(5,8,11,14)-isomer.
Identifier: GO:0019369
Synonyms: arachidonic acid metabolic process; arachidonic acid metabolism
Parent terms: is a long-chain fatty acid metabolic process; is a icosanoid metabolic process; is a unsaturated fatty acid metabolic process; is a olefinic compound metabolic process
